Organism: Homo sapiens
Source: Enrichr library GO Biological Process 2026
Set type: genes annotated to a Gene Ontology biological process
Resource: http://www.geneontology.org/

Genes (19):
AGRP CFAP20 EIF2AK4 GNB3 GPR171 INS INSL5 LEPR MC3R MC4R MCHR1 NR4A3 PCSK1N PMCH POMC QRFP SGIP1 SLC24A4 STAT3

Set: Regulation of Feeding Behavior (GO:0060259)
